Experiment (factor, cell type, genome): ZBTB7A ECC1 HG19
Species: Homo sapiens
Database: ChEA3, ENCODE ChIP-seq library
Content: genes bound by the factor in one ENCODE ChIP-seq experiment

Putative targets (1756):
A4GALT, AACS, AADAT, AARS1, ABCA2, ABCB10, ABCF3, ABHD3, ABHD8, ABI2, ABL2, ABRAXAS2, ACADM, ACADVL, ACBD3, ACBD4, ACBD7, ACE, ACHE, ACIN1, ACSF2, ACSF3, ACTB, ACTL6A, ACVR1,
ADA, ADAM19, ADAM22, ADAM33, ADAM8, ADCK2, ADCY5, ADCYAP1R1, ADD1, ADGRA2, ADGRG6, ADH5, ADIPOR2, ADORA2B, ADPGK, ADRA2A, AEBP1, AFAP1L1, AFF4, AGK, AGPAT5, AK5, AKAP10, AKAP17A, AKAP5,
AKIP1, AKR1B1, ALDH1B1, ALDH1L1, ALDH2, ALDH3A2, ALG6, ALKBH4, AMIGO2, AMZ2, ANAPC2, ANKRD13A, ANKRD13D, ANKRD33, ANKRD50, ANO3, ANO7, ANTXR1, ANXA2, ANXA4, ANXA5, ANXA7, AP1B1, AP1S3, AP5Z1,
APBA3, APBB2, APC2, APH1B, APLF, APPL1, APPL2, AQP3, ARAP1, ARAP2, ARCN1, ARFGEF1, ARHGAP22, ARHGAP31, ARHGAP8, ARHGDIG, ARHGEF1, ARHGEF10, ARHGEF18, ARHGEF19, ARHGEF2, ARHGEF28, ARHGEF3, ARHGEF37, ARID1B,
ARL10, ARL2, ARL2-SNX15, ARL4D, ARL5B, ARMC6, ARMC7, ARMC9, ARPC4, ARPC4-TTLL3, ART5, ARVCF, AS3MT, ASB13, ASB6, ASIC1, ASL, ATE1, ATF7, ATG10, ATG14, ATOH1, ATOSA, ATP11B, ATP12A,
ATP2A2, ATP2C2, ATP5ME, ATP5PF, ATP6V0A1, ATP6V1C1, ATP6V1C2, ATP8B1, ATP9B, ATRN, ATXN1L, ATXN2, ATXN7, AURKAIP1, AVEN, AXDND1, AXL, AZIN2, B3GNT3, B3GNT7, B4GALNT3, B4GALT5, B4GALT6, BACE2, BAG2,
BBS12, BCAT2, BCL7B, BEND5, BEX3, BIRC6, BLVRA, BMI1, BMP1, BMP8A, BNC2, BNIP3, BOK-AS1, BOLA3, BOLA3-DT, BRD10, BSN, BSN-DT, BTBD10, BTG3, C1QL4, C2CD4C, CA11, CA2, CAB39,
CABP1, CACNB4, CAD, CAGE1, CAHM, CAMSAP2, CAMTA2, CAND2, CAPN5, CAPN7, CAPNS1, CARD10, CARMIL2, CASKIN2, CATSPER2P1, CAVIN1, CC2D1B, CCDC102A, CCDC122, CCDC126, CCDC136, CCDC137, CCDC138, CCDC159, CCDC40,
CCDC43, CCDC62, CCDC69, CCDC71, CCDC77, CCDC8, CCDC82, CCN1, CCNA1, CCNI, CCNJL, CD2AP, CD47, CD59, CD81, CDC20, CDC42EP3, CDC42SE2, CDCA7L, CDK2AP2, CDK3, CDK6, CDKL5, CDKN1B, CDNF,
CEBPB, CELF6, CEMIP2, CENPE, CENPU, CEP112, CEP131, CEP170, CEP250, CEP41, CEP57L1, CEP70, CEP76, CEP97, CERK, CERS2, CERS5, CFAP73, CFD, CGN, CGNL1, CHAC1, CHD2, CHD8, CHERP,
CHPF, CHPT1, CHRD, CHRM1, CHRNB4, CHST10, CHST11, CHST13, CHST2, CHST3, CHTF8, CIAO1, CIAO3, CIB1, CIB2, CIBAR1, CIC, CILK1, CILP2, CIP2A, CISH, CIT, CKAP2L, CKAP5, CLASP2,
CLDN1, CLDN11, CLDN16, CLIC3, CLOCK, CLTC, CLU, CMTM8, CNEP1R1, CNKSR1, CNKSR3, CNN1, CNNM3, CNPPD1, CNTLN, COA5, COA8, COCH, COG6, COL16A1, COL27A1, COL2A1, COL4A1, COL4A2, COL4A3,
COL4A4, COL5A1, COL6A2, COMT, COPG2, COQ3, COQ5, COQ8B, CORO1A, COX19, COX20, CPLANE2, CPLX3, CPNE1, CPNE7, CPSF1, CPSF3, CRACR2B, CRB3, CREB3L1, CRIP2, CRISPLD1, CROT, CRYBG2, CRYGN,
CSAD, CSKMT, CSNK1G1, CSPG4, CSTB, CT62, CTDNEP1, CTDSPL, CTF1, CTHRC1, CTNNA1, CTSD, CUL9, CX3CL1, CXADR, CXCL1, CXCL16, CXCL3, CYB5R2, CYBA, CYLD, CYRIB, DACT2, DAGLA, DARS1,
DBNDD1, DBX2, DCAF10, DCLK2, DCP1B, DCP2, DCTD, DCUN1D2, DDX59, DEF8, DENND1B, DENND3, DENND5A, DENND6B, DFFA, DGAT2, DGCR6L, DGKD, DGKZ, DHCR24, DHCR7, DHRS12, DHX36, DHX37, DICER1,
DICER1-AS1, DIP2B, DISP2, DLG4, DLG5, DLX2, DLX5, DMWD, DNAH11, DNAH14, DNAJC1, DNAJC10, DNAJC28, DNAJC9, DNMBP, DOCK8, DOCK9, DOLPP1, DPCD, DPP7, DPY19L3, DPY19L4, DPYSL5, DRAM1, DRG1,
DSTN, DSTYK, DTX3, DUSP15, DUSP22, DUSP3, DYNLT1, DYSF, DZIP1L, DZIP3, E2F5, E2F7, EBI3, ECE2, ECHS1, ECI1, EEF1AKMT2, EEF1AKMT3, EFNA3, EFNB3, EFR3A, EGFEM1P, EGFLAM, EGFR, EI24,
EIF2AK1, EIF3I, EIF4E2, EIF4G3, EIF5, ELANE, ELL3, ELOA, ELOB, ELOVL7, EMID1, EML3, EMX2, ENAH, ENO4, ENTPD5, ENTPD7, ENTPD8, ENTREP3, EP300, EPHB3, EPHB4, EPS8L1, ERBB3, ERC1,
ERCC2, ERCC3, ERICH1, ERLIN2, ERO1A, ESPL1, ETHE1, ETV3, EWSR1, EXOC2, EXT1, F2R, F3, FA2H, FADS2, FAM131A, FAM149A, FAM171B, FAM234B, FAM3C, FAM47E-STBD1, FANCA, FANCE, FASTKD3, FBLIM1,
FBLN2, FBLN5, FBLN7, FBXL20, FBXO10, FBXO17, FBXO2, FBXO31, FBXO4, FBXO42, FBXO43, FBXO46, FCHSD2, FCSK, FECH, FEM1B, FERMT2, FHIP2B, FHIT, FIBP, FJX1, FKBP8, FLCN, FLNB, FLNC,
FLT3, FLT3LG, FLT4, FLVCR1, FLYWCH1, FMNL1, FMNL3, FMO5, FN3K, FNDC4, FNIP1, FOXJ1, FOXO1, FREM2, FRMD3, FSD1L, FSTL1, FSTL3, FTH1, FUNDC1, FXYD5, FYCO1, FZD5, GAA, GABARAPL2,
GABPB1-IT1, GABRE, GADD45GIP1, GAL, GALE, GALK1, GALNT16, GALNT4, GALNT6, GALNT9, GAPVD1, GARRE1, GCH1, GCHFR, GDF15, GEM, GEMIN4, GFRA3, GGACT, GGH, GGT7, GGTA1P, GINS1, GJB2, GJB6,
GLCCI1, GLRA1, GMCL1, GMIP, GNG10, GNPDA1, GOLGA7B, GOLIM4, GOLPH3, GPAT4, GPR135, GPR180, GPR63, GPRC5A, GPRC5B, GPRIN1, GPRIN3, GPSM1, GPSM2, GRIA2, GRIN1, GRINA, GRK2, GRK4, GSN,
GSR, GSTK1, GTF2F1, GTF2H5, GTF2I, GUSBP11, H1-10, H1-10-AS1, H6PD, HACD1, HACD3, HACD4, HAGHL, HAUS2, HBEGF, HDAC10, HDAC7, HEBP2, HECTD2, HELZ2, HEMK1, HEXA, HEY1, HEYL, HHEX,
HHIP, HIF3A, HIGD1A, HLA-L, HMG20A, HMGA1, HMGA2, HMGCL, HMGCLL1, HMGN4, HNRNPD, HNRNPLL, HOMER2, HOOK2, HOXA13, HOXB13, HOXB9, HOXD13, HOXD8, HPCA, HPS3, HPS6, HR, HRH3, HS1BP3,
HSD17B14, HTATIP2, HTR6, HTR7, HUS1, IDE, IFFO2, IFI30, IFITM3, IFNLR1, IFT88, IGF1R, IGHMBP2, IKBIP, IKBKB, IL10RB, IL12A, IL17RA, IL4R, ILK, IMPACT, ING5, INO80, INPP4A, INPP5E,
INSIG2, INSM2, INTS8, IPPK, IQCC, IQCE, IQGAP2, IRF1, IRF7, ISCA2, ISM2, ITGA2, ITGA5, ITGAV, ITGB1BP1, ITGB3, ITGB4, ITPA, ITPR2, ITPRIPL1, ITSN2, JADE2, JAK1, JDP2, JKAMP,
JOSD2, JRKL, KANK3, KAT2B, KATNAL1, KATNB1, KBTBD11, KCNB1, KCNE3, KCNG1, KCNH6, KCNIP2, KCNJ10, KCNJ12, KCNJ8, KCNK6, KCNMB4, KCNS2, KCNT1, KCTD11, KCTD12, KCTD18, KCTD2, KCTD21, KDM5A,
KDR, KDSR, KHDRBS1, KIAA0319, KIAA0319L, KIAA0513, KIF11, KIF14, KIF16B, KIF9-AS1, KIFC2, KIRREL2, KIT, KLF12, KLF3-AS1, KLHDC1, KLHDC10, KLHDC8B, KLHL21, KLHL23, KLHL36, KLHL8, KNDC1, KNL1, KPNA1,
KPNA5, KRABD3, KRAS, KREMEN2, L3MBTL1, LAD1, LAMA3, LAMB1, LAMC2, LAMC3, LAMP3, LAMTOR2, LBX2, LCA5, LCN10, LCN12, LDB1, LDHA, LEF1, LEPROTL1, LETM2, LGALS1, LGALS3, LGMN, LHFPL2,
LHX2, LIMS1, LIN9, LINC00235, LINC00336, LINC00466, LINC00511, LIPT1, LMAN2L, LMF1, LMNB1, LPAR3, LPGAT1, LPP, LPP-AS2, LRP1, LRP6, LRRC24, LRRC32, LRRC42, LRRC56, LRRC57, LRRC61, LRRC75B, LRRC8C,
LRRC8E, LRRCC1, LRRFIP2, LRRK1, LRRK2, LRWD1, LTBP2, LUC7L, LZTR1, MAGEF1, MAGI3, MAN1A1, MAN2B1, MANEA, MANSC1, MAP1B, MAP1LC3B, MAP1S, MAP2, MAP2K3, MAP2K5, MAP3K20, MAP3K8, MAP3K9, MAP4K3,
MAP4K5, MAP7D1, MAPK13, MAPK9, MAPKAPK3, MARCHF10, MARCHF6, MARCHF7, MARCHF8, MAST1, MAST4, MAT2A, MATCAP2, MATN2, MAVS, MBLAC2, MBOAT2, MBTD1, MCOLN2, MCOLN3, MCPH1, MCRIP2, ME1, MEF2B, MEGF6,
MERTK, MESP1, MET, METRNL, METTL14, METTL27, METTL5, MFAP3L, MFGE8, MFHAS1, MFSD6L, MGRN1, MIB1, MICU3, MIEF1, MIEF2, MIEN1, MIF4GD, MIOS, MIOX, MIR1281, MIR1915, MIR210HG, MIR2110, MIR3197,
MIR320A, MIR3917, MIR4469, MIR4479, MIR4488, MIR4497, MIR4523, MIR4734, MIR564, MIXL1, MLF2, MMAA, MMP11, MMP23B, MND1, MOB1B, MOB3A, MPP3, MPPE1, MPPED2, MPZL1, MRPL12, MRPL21, MRPL23, MRPL28,
MRPL36, MRPL38, MRPL39, MRPL43, MRPL55, MRPL58, MRPS26, MRPS28, MRPS33, MRTFB, MSH2, MSLNL, MSRB1, MTA3, MTAP, MTARC2, MTFR1L, MTG1, MTG2, MTMR1, MTMR10, MTMR2, MTMR7, MTRR, MTUS1,
MVD, MXD3, MYBL1, MYC, MYCN, MYL9, MYLIP, MYNN, MYO6, MYORG, MZT2A, N4BP2, N4BP2L1, NAA20, NAA40, NACAD, NAE1, NBEAL1, NBPF1, NCAPH, NCKIPSD, NCOA3, NCOA5, NCSTN, NDRG1,
NDUFA10, NDUFAF4, NDUFB1, NDUFB10, NDUFS1, NECTIN4, NEFH, NEMP2, NEURL1, NEURL2, NFATC2, NFE2L2, NFIA, NFKB1, NFRKB, NFS1, NGFR, NHLRC2, NHSL3, NICN1, NID1, NIM1K, NINJ1, NINL, NIPAL1,
NIPSNAP2, NKX6-1, NLN, NME4, NME6, NMU, NMUR1, NOD1, NOL3, NOL9, NOP14, NOXA1, NPM3, NPNT, NPR3, NR2F1-AS1, NR2F6, NRAS, NRBP1, NSL1, NSMCE1, NT5C1A, NT5C3B, NTAQ1, NTPCR,
NUCB2, NUDT22, NUDT8, NUP153, NUP210, NUP54, NUP88, NXPE3, NXPH4, OAF, OCA2, OGDHL, OGFR, OGFRL1, OLFML2A, OLFML2B, OPTN, ORAI2, OSBPL11, OSBPL5, OSBPL7, OSBPL8, OSCP1, OSMR, OSTF1,
OSTM1, OTUB2, OTULIN, OTULINL, OVCA2, OVOL2, OXR1, P2RX2, P2RY2, P4HA2, PABPC1L, PABPC4, PABPC4L, PACC1, PACS1, PAF1, PALM3, PANK3, PAPOLA, PARD3B, PARD6B, PARP16, PAXBP1-AS1, PCBD2, PCCA,
PCED1A, PCGF1, PCGF3, PCIF1, PCM1, PCMTD1, PCMTD2, PDCD2L, PDE4DIP, PDE5A, PDHB, PDIA3, PDLIM3, PDP2, PELI2, PERP, PEX11G, PEX14, PFKFB4, PGD, PHF1, PHIP, PHLDA1, PHLDA3, PHOSPHO1,
PIAS3, PID1, PIDD1, PIGC, PIGV, PIK3AP1, PIK3CA, PISD, PITPNM1, PITX3, PJVK, PKIA, PKMYT1, PLA2R1, PLAAT3, PLAG1, PLAU, PLCD3, PLCE1, PLD6, PLEKHA2, PLEKHG2, PLEKHG3, PLEKHH1, PLIN5,
PLLP, PLOD1, PLPBP, PLPPR3, PMS1, PNKP, PNMA3, PNMA8A, PNMT, PNPLA2, PODN, POGLUT1, POLD4, POLG, POLL, POLR3D, POLR3G, POMT1, POP7, PPARD, PPFIA3, PPHLN1, PPM1H, PPM1M, PPP1CC,
PPP1R1B, PPP1R9A, PPP2CB, PPRC1, PRDM15, PRDM2, PRDM5, PRDX2, PRELID2, PRICKLE3, PRIMA1, PRKAA2, PRKACB, PRKAG2, PRKCG, PRKCH, PRKD2, PRKX, PRMT6, PRPF40B, PRR12, PRR14L, PRR15, PRR18, PRRG4,
PRRT2, PRRX2, PRSS12, PRSS22, PRTG, PSAT1, PSMA4, PSMD11, PSMD3, PSMD6, PSME1, PTBP2, PTDSS2, PTGES3, PTGFRN, PTGR2, PTGR3, PTMS, PTOV1, PTPDC1, PTPN14, PUS1, PXMP2, PXT1, PXYLP1,
PYCR1, R3HCC1, R3HDM4, RAB10, RAB11FIP2, RAB1A, RAB1B, RAB20, RAB24, RAB27A, RAB4A, RAB5A, RAB9A, RABEPK, RABGAP1L, RABGGTA, RACGAP1, RAD51D, RAD52, RAD9A, RAET1K, RAMP1, RANGRF, RAP1A, RAP1GDS1,
RAPGEF4, RARG, RASL10B, RASL12, RASSF3, RASSF5, RASSF7, RASSF8, RAVER2, RB1, RBBP6, RBM11, RBM12, RBM20, RBM27, RBM42, RBP4, RCN1, RDH10, RDH14, RDX, REL-DT, REM1, REPIN1, REPS1,
RERE, REV1, REXO4, RFC5, RFT1, RFX7, RFXAP, RGMB, RGS9, RHBDD3, RHBDF2, RHOBTB1, RHOF, RHOG, RHOT1, RHPN2, RIMKLA, RIMKLB, RIMS3, RIN1, RIOK1, RMDN3, RNASEK, RNASET2, RND2,
RNF138, RNF168, RNF215, RNF216, RNF216P1, RNF224, RNF39, ROM1, ROMO1, RORA, RPAIN, RPP25, RPS27L, RPS8, RRM1, RRM2, RRP1, RRP8, RSAD1, RSBN1L, RTKN, RTKN2, RTL6, RTL8A, RTL8B,
RUFY2, RUSC1-AS1, RUSC2, RWDD2A, RWDD3, RXYLT1, SAAL1, SACK1B, SACK1G, SACK1H, SAMD14, SAMM50, SANBR, SAP30, SBF2, SCAMP2, SCD, SCN4B, SCN8A, SCN9A, SCPEP1, SCUBE1, SDCBP, SDHAP3, SDK2,
SEC11C, SEC22A, SEC23A, SEC62, SECISBP2, SELENON, SELENOW, SEMA3B, SEMA4B, SEMA5B, SERAC1, SERHL2, SERPINB9, SERTAD3, SETD1A, SETDB1, SETX, SEZ6, SFRP5, SFT2D1, SFT2D2, SFXN4, SGPP2, SGSH, SGSM2,
SGTB, SH2B1, SH3BP1, SH3BP2, SH3BP4, SH3GL3, SH3PXD2A, SH3RF1, SH3RF2, SH3TC1, SH3YL1, SHARPIN, SHISA5, SHLD2, SHPRH, SIAH2, SIRT5, SIRT6, SIX4, SLC11A2, SLC12A4, SLC12A5, SLC12A7, SLC12A8, SLC16A10,
SLC16A5, SLC18A2, SLC1A5, SLC22A5, SLC25A10, SLC25A23, SLC25A24, SLC25A30, SLC25A37, SLC25A4, SLC26A11, SLC29A1, SLC29A2, SLC2A4, SLC2A6, SLC30A3, SLC30A4, SLC31A2, SLC33A2, SLC34A2, SLC35G1, SLC35G2, SLC36A4, SLC38A3, SLC39A1,
SLC39A14, SLC39A6, SLC41A1, SLC43A1, SLC43A2, SLC44A3, SLC45A3, SLC66A2, SLC66A3, SLC6A13, SLC7A2, SLC8A2, SLC9A1, SLC9A5, SLC9D1, SLCO2A1, SLX9, SMAD2, SMAGP, SMARCD1, SMC3, SMG7-AS1, SMO, SMPD3, SMYD2,
SNAI1, SNAI3-AS1, SNHG12, SNHG6, SNN, SNORA57, SNRNP25, SNRNP48, SNURF, SNW1, SNX11, SNX18, SNX21, SNX27, SNX7, SOAT1, SOCS1, SOCS7, SORBS3, SORT1, SOS1, SOWAHB, SPAG7, SPAST, SPATA7,
SPC24, SPOP, SPRYD3, SPTAN1, SPTBN5, SQOR, SRCIN1, SRD5A3, SREBF2, SRRM3, SRSF12, SRXN1, SSH2, SSH3, ST3GAL2, ST3GAL4, ST3GAL5, ST3GAL6, ST6GAL2, ST6GALNAC2, STAC, STAC2, STAG1, STAMBP, STARD3NL,
STARD5, STAT1, STEAP3, STK10, STK33, STMN1, STRIP2, STUB1, STX11, STX17, STX18, STX18-AS1, STXBP1, STXBP5, STXBP6, SUCLG2, SUGP1, SUGP2, SUMO3, SUPT20H, SUSD1, SUSD3, SWAP70, SYCE3, SYDE1,
SYF2, SYNE2, SYNGR1, SYNJ2, SYPL2, SYT13, SYT15, SYT17, SYT2, SYT8, SYTL1, TAB1, TAF1B, TAF3, TAGLN, TAOK1, TATDN3, TBC1D1, TBC1D10B, TBC1D13, TBC1D14, TBC1D2, TBC1D2B, TBCD, TBPL1,
TBXA2R, TCEA1, TCF12, TCF7L1, TDG, TESC, TESMIN, TEX10, TEX22, TFDP2, TFPI2, TGFB1I1, TGM2, THBS1, THRB, THSD7A, TICAM1, TIGD3, TINCR, TIRAP, TJP2, TLCD2, TLCD5, TLE6, TLR2,
TM2D3, TM6SF1, TM7SF3, TM9SF1, TMBIM1, TMC5, TMC6, TMC7, TMCC2, TMCO4, TMED3, TMEM107, TMEM108, TMEM117, TMEM127, TMEM134, TMEM147, TMEM150A, TMEM170A, TMEM177, TMEM192, TMEM198, TMEM205, TMEM219, TMEM221,
TMEM234, TMEM25, TMEM35B, TMEM37, TMEM38A, TMEM42, TMEM44, TMEM54, TMEM61, TMEM62, TMEM63A, TMEM63B, TMEM8B, TMEM98, TMPRSS2, TMSB10, TMT1B, TMUB1, TNFAIP3, TNFSF12, TNFSF12-TNFSF13, TNK1, TNKS2, TOPBP1, TPH2,
TPM1, TPPP, TPST1, TRADD, TRAF3IP2-AS1, TRAF6, TRAFD1, TRAPPC9, TRIL, TRIM41, TRIM65, TRIOBP, TRIP6, TRIT1, TRMT10B, TRNP1, TRPC4AP, TRPT1, TRPV4, TSC22D1, TSPAN15, TSPAN2, TSPAN31, TSPAN33, TSPAN9,
TSPYL2, TSR1, TTC19, TTC21B, TTC3, TTLL13, TTLL3, TTLL4, TUBA1C, TUBA8, TUBB2B, TUBB4A, TUBB6, TUBGCP4, TULP3, TUT4, TWF2, TWSG1, TXNL4A, TXNRD2, TYK2, UAP1, UAP1L1, UBA6, UBALD1,
UBC, UBE2D1, UBE2E3, UBE2I, UBE2J1, UBE2Q2, UBE2R2, UBE2V2, UBL7, UBR1, UBXN7, UFL1, UGGT2, UNC13A, UNC50, UNC5B, UNG, UPF3A, UPK3A, UPK3B, UQCRFS1, UROS, USH1G, USP13, USP32,
USP35, USP4, USP43, USP49, USP8, UTP4, VANGL1, VANGL2, VAX2, VCF1, VDAC1, VDR, VGLL3, VPS13C, VPS16, VPS37C, VPS45, VPS72, VTI1B, VWA3B, WASF2, WASL, WDR18, WDR27, WDR31,
WDR37, WDR43, WDR59, WDR83, WDR86, WDR90, WFDC1, WFIKKN1, WHRN, WIPF3, WNT1, WNT10A, WNT11, WNT6, WNT9B, WRN, WWC2, WWP2, XKR8, XPO6, YBEY, YJU2B, YPEL3, YTHDF2, YWHAQ,
ZBBX, ZBTB26, ZBTB37, ZBTB39, ZBTB45, ZBTB8A, ZBTB8B, ZC3H7B, ZC3HC1, ZCCHC3, ZCRB1, ZDBF2, ZDHHC1, ZDHHC13, ZDHHC17, ZDHHC4, ZER1, ZFP1, ZFP41, ZFP62, ZFP64, ZIC2, ZKSCAN8, ZMYM1, ZMYM4,
ZNF101, ZNF16, ZNF180, ZNF202, ZNF212, ZNF25, ZNF251, ZNF276, ZNF282, ZNF3, ZNF318, ZNF322, ZNF324, ZNF34, ZNF341, ZNF346, ZNF382, ZNF391, ZNF398, ZNF425, ZNF440, ZNF485, ZNF490, ZNF491, ZNF500,
ZNF507, ZNF517, ZNF526, ZNF529, ZNF557, ZNF579, ZNF580, ZNF581, ZNF593, ZNF605, ZNF620, ZNF623, ZNF624, ZNF628, ZNF670, ZNF670-ZNF695, ZNF709, ZNF711, ZNF740, ZNF747, ZNF767P, ZNF777, ZNF783, ZNF791, ZNF792,
ZNF843, ZNF862, ZSCAN2, ZSCAN25, ZSWIM4, ZYX
